Organism: Mus musculus
Source: Alliance of Genome Resources disease annotations
Evidence codes: IEA electronic annotation; TAS traceable author statement

Associated genes (10):
- Actbl2 (actin, beta-like 2): implicated via orthology, IEA based on ACT1 (Sce)
- Fgf10 (fibroblast growth factor 10): implicated, TAS (Fgf10<tm1Ska>) PMID:15234214
- Acta2 (actin alpha 2, smooth muscle, aorta): implicated via orthology, IEA based on ACT1 (Sce)
- Acta1 (actin alpha 1, skeletal muscle): implicated via orthology, IEA based on ACT1 (Sce)
- Actb (actin, beta): implicated via orthology, IEA based on ACT1 (Sce)
- Actg2 (actin, gamma 2, smooth muscle, enteric): implicated via orthology, IEA based on ACT1 (Sce)
- Pi4ka (phosphatidylinositol 4-kinase alpha): implicated via orthology, IEA based on PI4KA (Hsa)
- Fgfr2 (fibroblast growth factor receptor 2): implicated, TAS (Fgfr2<tm1.1Dsn>) PMID:15234214
- Actg1 (actin, gamma, cytoplasmic 1): implicated via orthology, IEA based on ACT1 (Sce)
- Actc1 (actin, alpha, cardiac muscle 1): implicated via orthology, IEA based on ACT1 (Sce)

Further genes annotated to more specific terms (2):
- Cenpf (centromere protein F)
- Ttc7 (tetratricopeptide repeat domain 7)

Disease: intestinal atresia
Congenital obliteration of the lumen of the intestine, with the ILEUM involved in 50% of the cases and the JEJUNUM and DUODENUM following in frequency. It is the most frequent cause of INTESTINAL OBSTRUCTION in NEWBORNS. (From Stedman, 25th ed)
Identifier: DOID:10486
Synonyms: apple peel intestinal atresia; apple peel small bowel syndrome; Apple Peel Syndrome; Apple Peel Syndromes; Congenital Intestinal Atresia; Congenital Intestinal Atresias
Parent terms: is a intestinal disease; is a Digestive System Abnormalities
Child terms with annotated genes: Stromme syndrome (1); multiple intestinal atresia (1)
